Organism: Mus musculus
Source: miEAA, miRWalk GO mature

microRNAs (6):
mmu-miR-324-3p, mmu-miR-340-5p, mmu-miR-15a-5p, mmu-miR-24-3p, mmu-miR-758-3p, mmu-miR-362-5p

microRNA set: GO0006904 vesicle docking involved in exocytosis
